extrinsic component of postsynaptic density membrane
Canis lupus familiaris, Gene Ontology annotations

The component of the postsynaptic density membrane consisting of gene products and protein complexes that are loosely bound to one of its surfaces, but not integrated into the hydrophobic region.

Identifier: GO:0099147
Parent terms: is a extrinsic component of postsynaptic specialization membrane; part of postsynaptic density membrane
Aspect: cellular component
Evidence codes: IEA electronic annotation

Genes annotated directly (1):
- FGF22 (fibroblast growth factor 22): is active in, IEA
